Organism: Homo sapiens
Source: Enrichr library PFOCR Pathways 2023
Set type: genes read from a pathway figure of a published paper
Resource: https://pfocr.wikipathways.org/

Genes (21):
- TBC1D7 (TBC1 domain family member 7)
- PLP2 (proteolipid protein 2)
- MLST8 (MTOR associated protein MLST8)
- NPRL3 (NPR3 like, GATOR1 complex subunit)
- NPRL2 (NPR2 like, GATOR1 complex subunit)
- IGF1 (insulin like growth factor 1)
- DEPTOR (DEP domain containing MTOR interacting protein)
- PTEN (phosphatase and tensin homolog)
- MTOR (mechanistic target of rapamycin kinase)
- TSC2 (TSC complex subunit 2)
- MYC (MYC proto-oncogene, bHLH transcription factor)
- AKT1 (AKT serine/threonine kinase 1)
- TSC1 (TSC complex subunit 1)
- DEPDC5 (DEP domain containing 5, GATOR1 subcomplex subunit)
- RICTOR (RPTOR independent companion of MTOR complex 2)
- PIK3R2 (phosphoinositide-3-kinase regulatory subunit 2)
- IGF1R (insulin like growth factor 1 receptor)
- PIK3CA (phosphatidylinositol-4,5-bisphosphate 3-kinase catalytic subunit alpha)
- CCND2 (cyclin D2)
- RHEB (Ras homolog, mTORC1 binding)
- AKT3 (AKT serine/threonine kinase 3)

Set: PMC6938687 F2
Study: PMC6938687
